Organism: Homo sapiens
Source: miEAA, miRWalk GO mature

microRNAs (17):
- hsa-let-7b-5p
- hsa-miR-106b-5p
- hsa-miR-16-2-3p
- hsa-miR-16-5p
- hsa-miR-17-5p
- hsa-miR-193b-3p
- hsa-miR-218-5p
- hsa-miR-26b-5p
- hsa-miR-30a-5p
- hsa-miR-30c-5p
- hsa-miR-324-5p
- hsa-miR-335-5p
- hsa-miR-34a-5p
- hsa-miR-361-5p
- hsa-miR-421
- hsa-miR-504-5p
- hsa-miR-99b-5p

microRNA set: GO0021756 striatum development
